Disease: autosomal recessive intellectual developmental disorder 64
Species: Danio rerio
Database: Alliance of Genome Resources disease annotations
Description: An autosomal recessive intellectual developmental disorder that has material basis in homozygous mutation in the LINGO1 gene on chromosome 15q24.
Identifier: DOID:0081225
Synonyms: INTELLECTUAL DISABILITY, AUTOSOMAL RECESSIVE 64; LINGO1-RELATED CONDITION; Mental Retardation, Autosomal Recessive 64; MRT64
Parent terms: is a autosomal recessive intellectual developmental disorder
Evidence codes: IEA electronic annotation

Associated genes (2):
- lingo1a (leucine rich repeat and Ig domain containing 1a): implicated via orthology, IEA based on LINGO1 (Hsa)
- lingo1b (leucine rich repeat and Ig domain containing 1b): implicated via orthology, IEA based on LINGO1 (Hsa)
